Phenotype: postcleithrum
Species: Danio rerio
Database: ZFIN single-gene phenotypes, by affected structure or process
Description: Dermal bone that is part of the pectoral girdle and located ventral to the supracleithrum and posterior to the cleithrum. Postcleithral bones are paired and can vary up in number from a single pair (such as in zebrafish) to three pairs in other teleosts.
Identifier: ZFA:0000410
Synonyms: postcleithra
Parent terms: is a dermal bone; part of pectoral girdle
Aspect: zebrafish anatomy

Genes whose perturbation gives this phenotype (1):
- meox1 (mesenchyme homeobox 1): (anterior orientation) meox1<tm26/tm26> (TU) ZDB-PUB-181003-18
